Organism: Caenorhabditis elegans
Source: WormEnrichr library GO Biological Process AutoRIF
Set type: genes linked to the term through PubMed papers that mention both

Genes (11):
mev-1, sdha-2, oct-2, oat-1, daf-16, icl-1, sir-2.1, F48E8.3, fum-1, mdh-1, wht-6

Gene list: dicarboxylic acid transport (GO:0006835)
